peptide-transporting ATPase activity
Homo sapiens, miEAA, miRPathDB GO Molecular function mature

microRNAs (1):
- hsa-miR-31-5p
